FERD3L (Homo sapiens): relations recorded in curated interaction databases

FERD3L interacts with CORO2A (IntAct/BioGRID) [PMID 28514442]; CTNNA3 (BioGRID) [PMID 32296183]; DMWD (IntAct/BioGRID) [PMID 28514442, 33961781]; FAM9B (IntAct/BioGRID) [PMID 25416956, 31515488, 32296183]; HEXIM2 (IntAct/BioGRID) [PMID 28514442, 33961781]; MAGEB4 (IntAct/BioGRID) [PMID 25416956, 32296183]; MSGN1 (BioGRID) [PMID 32296183]; NES (IntAct/BioGRID) [PMID 28514442]; SGTA (IntAct/BioGRID) [PMID 25416956, 32296183]; TCF12 (IntAct/BioGRID) [PMID 28514442, 32296183, 33961781]; TCF3 (IntAct/BioGRID/HPRD) [PMID 12217327, 28514442, 33961781]; TCF4 (IntAct/BioGRID) [PMID 25416956, 28514442, 32296183, 33961781]; TMBIM6 (BioGRID) [PMID 32296183]; TWIST2 (BioGRID) [PMID 32296183]; USP19 (IntAct/BioGRID) [PMID 28514442, 33961781].